# prion disease

Organism: Homo sapiens
Source: Harmonizome dataset DISEASES Text-mining Gene-Disease Association Evidence Scores
Set type: disease
Association: gene-disease associations from automated text-mining of biomedical literature
Measurement: association by text-mining

A group of genetic, infectious, or sporadic degenerative human and animal nervous system disorders associated with abnormal PRIONS. These diseases are characterized by conversion of the normal prion protein to an abnormal configuration via a post-translational process. In humans, these conditions generally feature DEMENTIA; ATAXIA; and a fatal outcome. Pathologic features include a spongiform encephalopathy without evidence of inflammation. The older literature occasionally refers to these as unconventional SLOW VIRUS DISEASES. (From Proc Natl Acad Sci USA 1998 Nov 10;95(23):13363-83) (Experimental Factor Ontology, EFO_0004720)

Genes (259):
PRNP, MSMB, SCN2A, PRND, SCRG1, HECTD2, LARS1, RPSA, TXNDC9, PNMA2, HSPA13, SERF1A, SERF1B, STMN2, ZBTB38, MGRN1, SSBP1, YWHAB, CPNE8, MAFF, ENTPD5, ERC1, GFAP, CELF6, RABEPK,
RASA2, ENO2, PLCXD3, MRC2, ATRN, OPRD1, MAPT, AHSP, PADI2, PRNT, PVALB, ACTR10, FYN, SDSL, PIGQ, HTT, RNASE1, SOD2, PRH2, NGF, SYP, CHAT, LTBR, LRFN5, C21orf91,
CHST8, IGHV3-30, RARB, TTR, MAP2, DNAJC3, GPC1, BAX, MAPRE3, PRH1, CASP3, MTMR7, SYT5, APOE, YIPF1, ADAM10, LARGE1, HSF4, APP, NEFH, ALB, FLOT1, SP8, FTH1, FTL,
ARIH1, CAPN6, YWHAH, MRPL13, GLG1, ATG5, TRIM15, TRIM10, MAP4, CALB1, HSPA4, OAZ2, CTSS, CCT6A, C8A, MT-ATP8, TRIM26, IL1B, CLU, PLCB1, CTSD, CST3, HSPA8, NES, CA10,
PRDX6, HSF1, ZFX, GLUL, MT2A, ZFY, TOM1, PRKN, SDC2, CA14, MYRF, PLG, FPR3, NBPF10, F8, HYOU1, H1-0, GUSB, GSN, AIF1, MARK4, DERA, CAVIN2, GABRA4, GRM1,
DPYSL2, CTSC, TSG101, PSEN1, LAMB1, C1QC, YWHAG, SERPINA6, HEXD, ATN1, CRYAB, DNAJC15, ST3GAL5, PID1, TSPO, AQP1, GFI1, NAPA, GAPDH, TF, NPY2R, KLHL27, HSP90AA1, P2RX7, PSEN2,
SNAP23, FPR2, ANP32A, ATP1B1, SLC17A7, HAO1, CNTF, CHRNA6, MYO15A, ITM2B, CYP3A4, CHN1, CXCL13, PLK3, RTN3, GDI1, HCRT, PEA15, TPH1, PLS1, SYN1, ADAM17, CHN2, EIF2AK2, FEN1,
CERT1, ITPA, B2M, STX1B, PRAC1, CPLX2, MGAT4C, ASPA, MCM8, CPEB1, TST, NPAS2, MRC1, COPS2, PARVA, HM13, CAND2, GPX2, ANGPT1, TYROBP, HCK, PER2, AHCY, PRODH, DSE,
SP9, NMT1, HGS, NDP, CRLF1, IL1R1, SERPINA3, CLDN11, PIK3CG, LALBA, SNAP25, NTF4, SLC1A3, CRYAA, HES4, PLP1, NCF4, RAB3A, PER3, F2RL1, INVS, MX2, SMUG1, YWHAE, GH1,
HSPH1, VSNL1, PRPF3, CNTFR, APOC1, CNTN3, CAMK2A, CHD4, THY1, TPPP, IL1A, GAD2, GANC, OAZ1, FLOT2, TLR9, S100B, CSN3, PLD1, RBFOX3, SP6, ERAS, DCN, GCNT4, C1QB,
HMOX1, APCS, ENGASE, HCN2, CREB1, BCHE, SP7, LTB, LTA
